GOBP_NEGATIVE_REGULATION_OF_INTRINSIC_APOPTOTIC_SIGNALING_PATHWAY
Homo sapiens, MSigDB 2026.2.Hs, GO biological process

negative regulation of intrinsic apoptotic signaling pathway

Exact source: GO:2001243

Members (103):
- AKT1 (AKT serine/threonine kinase 1)
- BCL2 (BCL2 apoptosis regulator)
- NFE2L2 (NFE2 like bZIP transcription factor 2)
- MMP9 (matrix metallopeptidase 9)
- FGF2 (fibroblast growth factor 2)
- ENO1 (enolase 1)
- INS (insulin)
- HSPA1A (heat shock protein family A (Hsp70) member 1A)
- DDIAS (DNA damage induced apoptosis suppressor)
- ARMC10 (armadillo repeat containing 10)
- PPEF1 (protein phosphatase with EF-hand domain 1)
- SNAI1 (snail family transcriptional repressor 1)
- SNAI2 (snail family transcriptional repressor 2)
- PARK7 (Parkinsonism associated deglycase)
- NONO (non-POU domain containing octamer binding)
- IL10 (interleukin 10)
- TAF9B (TATA-box binding protein associated factor 9b)
- TAF9 (TATA-box binding protein associated factor 9)
- WNT1 (Wnt family member 1)
- FBXO7 (F-box protein 7)
- CLU (clusterin)
- CREB3 (cAMP responsive element binding protein 3)
- MIR195 (microRNA 195)
- PTTG1IP (PTTG1 interacting protein)
- NOL3 (nucleolar protein 3)
- BCL2L12 (BCL2 like 12)
- CA3 (carbonic anhydrase 3)
- ATF4 (activating transcription factor 4)
- HYOU1 (hypoxia up-regulated 1)
- MIR21 (microRNA 21)
- SIRT1 (sirtuin 1)
- CXCL12 (C-X-C motif chemokine ligand 12)
- PARL (presenilin associated rhomboid like)
- LRRK2 (leucine rich repeat kinase 2)
- CREB3L1 (cAMP responsive element binding protein 3 like 1)
- HSPB1 (heat shock protein family B (small) member 1)
- HERPUD1 (homocysteine inducible ER protein with ubiquitin like domain 1)
- CCAR2 (cell cycle and apoptosis regulator 2)
- HTRA2 (HtrA serine peptidase 2)
- ING2 (inhibitor of growth family member 2)
- DDX3X (DEAD-box helicase 3 X-linked)
- DNAJA1 (DnaJ heat shock protein family (Hsp40) member A1)
- TXNDC12 (thioredoxin domain containing 12)
- PTGS2 (prostaglandin-endoperoxide synthase 2)
- FYN (FYN proto-oncogene, Src family tyrosine kinase)
- ZNF385A (zinc finger protein 385A)
- SRC (SRC proto-oncogene, non-receptor tyrosine kinase)
- MIF (macrophage migration inhibitory factor)
- BAG5 (BAG cochaperone 5)
- ATAD5 (ATPase family AAA domain containing 5)
- OPA1 (OPA1 mitochondrial dynamin like GTPase)
- PIK3CB (phosphatidylinositol-4,5-bisphosphate 3-kinase catalytic subunit beta)
- MUC1 (mucin 1, cell surface associated)
- MAPK7 (mitogen-activated protein kinase 7)
- MDM4 (MDM4 regulator of p53)
- CD74 (CD74 molecule)
- FZD1 (frizzled class receptor 1)
- PRKN (parkin RBR E3 ubiquitin protein ligase)
- TMEM161A (transmembrane protein 161A)
- KDM1A (lysine demethylase 1A)
- IKBKG (inhibitor of nuclear factor kappa B kinase regulatory subunit gamma)
- SYVN1 (synoviolin 1)
- TPT1 (tumor protein, translationally-controlled 1)
- MIR29B1 (microRNA 29b-1)
- MAGEA3 (MAGE family member A3)
- TRAP1 (TNF receptor associated protein 1)
- NME5 (NME/NM23 family member 5)
- PTPN1 (protein tyrosine phosphatase non-receptor type 1)
- PLAUR (plasminogen activator, urokinase receptor)
- EPO (erythropoietin)
- SOD2 (superoxide dismutase 2)
- MAP2K1 (mitogen-activated protein kinase kinase 1)
- NOC2L (NOC2 like nucleolar associated transcriptional repressor)
- PPIA (peptidylprolyl isomerase A)
- MIR132 (microRNA 132)
- RACK1 (receptor for activated C kinase 1)
- GATA4 (GATA binding protein 4)
- MIR19A (microRNA 19a)
- G2E3 (G2/M-phase specific E3 ubiquitin protein ligase)
- URI1 (URI1 prefoldin like chaperone)
- HIF1A (hypoxia inducible factor 1 subunit alpha)
- BCL2L1 (BCL2 like 1)
- PINK1 (PTEN induced kinase 1)
- MDM2 (MDM2 proto-oncogene)
- MIR17 (microRNA 17)
- PYCR1 (pyrroline-5-carboxylate reductase 1)
- CTNNB1 (catenin beta 1)
- XBP1 (X-box binding protein 1)
- ACKR3 (atypical chemokine receptor 3)
- MIR92A1 (microRNA 92a-1)
- SFRP2 (secreted frizzled related protein 2)
- WFS1 (wolframin ER transmembrane glycoprotein)
- TRIM32 (tripartite motif containing 32)
- MARCHF7 (membrane associated ring-CH-type finger 7)
- TRIAP1 (TP53 regulated inhibitor of apoptosis 1)
- CDKN2D (cyclin dependent kinase inhibitor 2D)
- MIR133A1 (microRNA 133a-1)
- YBX3 (Y-box binding protein 3)
- TMBIM6 (transmembrane BAX inhibitor motif containing 6)
- ARHGEF2 (Rho/Rac guanine nucleotide exchange factor 2)
- CD44 (CD44 molecule (IN blood group))
- PPIF (peptidylprolyl isomerase F)
- SELENOS (selenoprotein S)
